Organism: Homo sapiens
Source: Harmonizome dataset GeneRIF Biological Term Annotations
Set type: biological term
Association: gene-biological term associations from literature-supported statements describing functions of genes
Measurement: association by literature curation

Genes (25):
AKAP8, CXXC1, DROSHA, HOXC6, KAT2A, KDM6A, KDM6B, KEAP1, KMT2A, KMT2B, KMT2C, KMT2D, KMT2E, MEF2B, NFE2L2, PGR, PIK3CA, PTCH1, PTEN, PYGO2, RB1, SCARB1, SETD1A, TP53, WDR5

Set: mll2
